Organism: Mus musculus
Source: Mouse Genome Informatics, Mammalian Phenotype annotations of single-gene genotypes

Genes whose perturbation gives this phenotype (6):
- Csk (c-src tyrosine kinase): Csk<tm1Sia>/Csk<tm1Sia> PMID:8513497
- Dkk1 (dickkopf WNT signaling pathway inhibitor 1): Dkk1<tm1Lmgd>/Dkk1<tm1Lmgd> PMID:11702953
- Hhex (hematopoietically expressed homeobox): Hhex<tm1Rbe>/Hhex<tm1Rbe> PMID:10804184
- Otx2 (orthodenticle homeobox 2): Otx2<tm1Pas>/Otx2<tm1Pas> PMID:7588062
- Pax6 (paired box 6): Pax6<Sey>/Pax6<Sey> PMID:7789273; Pax6<Sey-Dey>/Pax6<Sey>
- Six3 (sine oculis-related homeobox 3): Six3<tm1Gco>/Six3<tm1Gco> PMID:12569128

Phenotype: absent nasal placodes
absence of the paired ectodermal placodes that come to lie in the bottom of the olfactory pits as the pits are deepened by the growth of the surrounding medial and lateral nasal processes; the nasal placode gives rise to the olfactory epithelium of the nose
Identifier: MP:0006293
Synonyms: absent olfactory placodes
Parent terms: is a abnormal nasal placode morphology
